# CHEMBL385068

Organism: Homo sapiens
Source: DSigDB
Evidence: Therapeutic Target Database

Inhibitor (4):
AVPR1A, AVPR1B, AVPR2, OXTR
